# somatodendritic compartment (GO:0036477)

Organism: Mus musculus
Source: miEAA, GO Annotations indirect mature

microRNAs (38):
- mmu-miR-22-5p
- mmu-miR-345-3p
- mmu-miR-425-5p
- mmu-let-7b-5p
- mmu-miR-297c-5p
- mmu-miR-26a-5p
- mmu-miR-136-5p
- mmu-miR-1941-5p
- mmu-miR-19b-3p
- mmu-miR-758-3p
- mmu-miR-297a-5p
- mmu-miR-132-3p
- mmu-miR-146a-5p
- mmu-miR-190a-5p
- mmu-miR-181a-5p
- mmu-miR-3090-3p
- mmu-miR-223-3p
- mmu-miR-362-5p
- mmu-miR-301b-3p
- mmu-miR-466k
- mmu-miR-466l-5p
- mmu-miR-34b-5p
- mmu-miR-199a-5p
- mmu-miR-340-5p
- mmu-miR-466i-5p
- mmu-miR-7b-5p
- mmu-miR-466d-5p
- mmu-miR-129-5p
- mmu-miR-19a-3p
- mmu-miR-343
- mmu-miR-297b-5p
- mmu-miR-149-5p
- mmu-miR-1897-5p
- mmu-miR-5124a
- mmu-miR-324-3p
- mmu-miR-9-5p
- mmu-miR-30e-5p
- mmu-miR-541-5p
